# PMC6080909-JEM 20171312 TableS1.xlsx-Each THP1 Pulldown Expt Targets-Unnamed 9 GLI2

Organism: Homo sapiens
Source: Enrichr library Rummagene transcription factors
Set type: gene sets mined from supplementary tables of open-access papers
Resource: https://rummagene.com/

Genes (171):
ABCF1 ALG3 ALG5 ANAPC5 ANKRD49 APH1B APOO ARF3 ARL15 ASF1A ATF7IP2 ATP5F1C ATXN7L1 BTD C1D CALM3 CALML4 CANX CCDC167 CCDC177 CD274 CDKN1B CEACAM1 CEACAM5 CEACAM6
CEACAM7 CFAP141 CISD2 CNPPD1 COG6 CPEB3 CRYBB1 DAZAP2 DCAF12 DCLRE1A DCP1B DHRS7 DIABLO DPH3 DPH3P1 EIF3D EIF3F ELOB ERH EXT1 FNTA GINS2 GLTP GTF2E1 H1-4
HAUS2 HNRNPC HNRNPCL1 HNRNPCL2 HNRNPCL4 HNRNPK HNRNPM HOXA1 HOXA7 IFTAP INTS14 IRAK4 JAGN1 KAT7 KCNJ2 KHDRBS1 KMO LIG4 LIPT1 LRRFIP1 LSM3 LYRM1 MAPK3 METTL25 MLYCD
MRPL39 NAA20 NBEAL1 NEK3 NME4 NR6A1 PCBD1 PCNX1 PDE6D PDLIM1 PDZD11 PEAK1 PEX13 PGAP2 PHKB PIP4K2A PKP4 PLK2 POC1B POGLUT2 PPIP5K2 PRDM1 PRDM4 PRKAG1 PRPF8
PSENEN PSG1 PSG3 PSG4 PSG6 PSG7 PSG8 PSG9 PTPN2 R3HDM1 RAB11A RBMS2 RCVRN RFX7 RGS18 RNPS1 RPL39L RPL6 RPS5 RPS7 RTCB SAMM50 SART3 SERPINB10 SERTAD2
SGMS1 SKP2 SLA SLC48A1 SLC61A1 SMAD1 SMNDC1 SMPD2 SNAI1 SNX11 SNX9 SPAG7 SPTSSA ST3GAL6 ST8SIA4 STK17B STPG1 TAF5L TAS2R14 TBX15 TCERG1 TFG THG1L TIMM9 TMED2
TMEM126A TMEM216 TMSB15A TMTC3 TOMM20 TSPYL1 TSPYL6 TXNDC16 ULBP1 ULBP2 ULBP3 USP22 VHL WDR82 WWC1 YAE1 YIPF1 ZCCHC4 ZMYM5 ZNF770 ZPR1

Study: PMC6080909
